IMIPRAMINE
Homo sapiens, Probes & Drugs

Targets (90):
- HTR3D (5-hydroxytryptamine receptor 3D): biochemical pActivity 8.96
- CHRM1 (cholinergic receptor muscarinic 1): biochemical pActivity 6.88
- GRIN2D (glutamate ionotropic receptor NMDA type subunit 2D): biochemical pActivity 4.85
- OPRK1 (opioid receptor kappa 1): biochemical pActivity 5.58
- DRD4 (dopamine receptor D4): biochemical pActivity 5.25
- CHRM2 (cholinergic receptor muscarinic 2): antagonist; biochemical pActivity 6.9; cellular pActivity 5.37
- SLC47A1 (solute carrier family 47 member 1): cellular pActivity 5.0
- HTR2C (5-hydroxytryptamine receptor 2C): antagonist; biochemical pActivity 6.84; cellular pActivity 6.8
- TMEM97 (transmembrane protein 97): biochemical pActivity 5.68
- SCN8A (sodium voltage-gated channel alpha subunit 8): biochemical pActivity 5.44
- CACNA1C (calcium voltage-gated channel subunit alpha1 C): biochemical pActivity 5.08
- HTR5BP (5-hydroxytryptamine receptor 5B, pseudogene): biochemical pActivity 7.36
- HTR1A (5-hydroxytryptamine receptor 1A): biochemical pActivity 8.96
- HTR1F (5-hydroxytryptamine receptor 1F): biochemical pActivity 8.96
- DRD3 (dopamine receptor D3): biochemical pActivity 6.39
- CACNA1F (calcium voltage-gated channel subunit alpha1 F): biochemical pActivity 5.08
- KCND2 (potassium voltage-gated channel subfamily D member 2): inhibitor
- PMP22 (peripheral myelin protein 22): biochemical pActivity 4.12
- KCNJ6 (potassium inwardly rectifying channel subfamily J member 6): antagonist; biochemical pActivity 4.3
- OPRM1 (opioid receptor mu 1): biochemical pActivity 4.82
- HTR5A (5-hydroxytryptamine receptor 5A): biochemical pActivity 8.96
- HTR1B (5-hydroxytryptamine receptor 1B): biochemical pActivity 8.96
- ADORA3 (adenosine A3 receptor): biochemical pActivity 4.51
- ADRA1B (adrenoceptor alpha 1B): biochemical pActivity 6.8
- ALDH1A1 (aldehyde dehydrogenase 1 family member A1): biochemical pActivity 5.25
- PRNP (prion protein (Kanno blood group)): cellular pActivity 5.0
- CACNA1S (calcium voltage-gated channel subunit alpha1 S): biochemical pActivity 5.08
- LMNA (lamin A/C): biochemical pActivity 5.48
- DRD1 (dopamine receptor D1): biochemical pActivity 6.19
- HTR2A (5-hydroxytryptamine receptor 2A): antagonist; biochemical pActivity 6.75; cellular pActivity 5.9
- GRIN2C (glutamate ionotropic receptor NMDA type subunit 2C): biochemical pActivity 4.85
- HTR1D (5-hydroxytryptamine receptor 1D): biochemical pActivity 8.96
- SLC6A2 (solute carrier family 6 member 2): biochemical pActivity 7.57
- ADRA2A (adrenoceptor alpha 2A): biochemical pActivity 5.51
- MC4R (melanocortin 4 receptor): biochemical pActivity 4.67
- ADRA1A (adrenoceptor alpha 1A): biochemical pActivity 6.8
- SMPD1 (sphingomyelin phosphodiesterase 1): biochemical pActivity 5.3
- MAPT (microtubule associated protein tau): biochemical pActivity 5.48
- CHRM5 (cholinergic receptor muscarinic 5): antagonist; biochemical pActivity 6.48
- SLC22A1 (solute carrier family 22 member 1): cellular pActivity 4.77
- GRIN3A (glutamate ionotropic receptor NMDA type subunit 3A): biochemical pActivity 4.85
- ADRA1D (adrenoceptor alpha 1D): biochemical pActivity 6.8
- HTR3C (5-hydroxytryptamine receptor 3C): biochemical pActivity 8.96
- MTOR (mechanistic target of rapamycin kinase): cellular pActivity 5.06
- HRH2 (histamine receptor H2): biochemical pActivity 7.16
- HTR7 (5-hydroxytryptamine receptor 7): antagonist; biochemical pActivity 6.0
- SCN9A (sodium voltage-gated channel alpha subunit 9): biochemical pActivity 5.44
- SLC18A2 (solute carrier family 18 member A2): biochemical pActivity 4.94
- GRIN3B (glutamate ionotropic receptor NMDA type subunit 3B): biochemical pActivity 4.85
- HTR3A (5-hydroxytryptamine receptor 3A): biochemical pActivity 8.96
- HRH1 (histamine receptor H1): antagonist; biochemical pActivity 7.77
- CACNA1B (calcium voltage-gated channel subunit alpha1 B): cellular pActivity 4.66
- SLC22A2 (solute carrier family 22 member 2): cellular pActivity 6.22
- SCN10A (sodium voltage-gated channel alpha subunit 10): biochemical pActivity 5.44
- GRIN1 (glutamate ionotropic receptor NMDA type subunit 1): biochemical pActivity 4.85
- CYP2D6 (cytochrome P450 family 2 subfamily D member 6 (gene/pseudogene)): biochemical pActivity 4.9
- KDM4E (lysine demethylase 4E): biochemical pActivity 4.4
- HTR6 (5-hydroxytryptamine receptor 6): binding agent; biochemical pActivity 6.5
- SCN3A (sodium voltage-gated channel alpha subunit 3): biochemical pActivity 5.44
- CHRM3 (cholinergic receptor muscarinic 3): biochemical pActivity 6.88
- SCN7A (sodium voltage-gated channel alpha subunit 7): biochemical pActivity 5.44
- CNR1 (cannabinoid receptor 1): biochemical pActivity 6.76
- KCNH2 (potassium voltage-gated channel subfamily H member 2): inhibitor; biochemical pActivity 5.47; cellular pActivity 5.47
- SLC6A4 (solute carrier family 6 member 4): inhibitor; biochemical pActivity 7.69; cellular pActivity 8.29; drug target
- SIGMAR1 (sigma receptor chaperone 1): biochemical pActivity 6.28
- HTR3B (5-hydroxytryptamine receptor 3B): biochemical pActivity 8.96
- DRD5 (dopamine receptor D5): biochemical pActivity 6.19
- SCN5A (sodium voltage-gated channel alpha subunit 5): biochemical pActivity 5.44
- SLC22A3 (solute carrier family 22 member 3): cellular pActivity 4.38
- HTR1E (5-hydroxytryptamine receptor 1E): biochemical pActivity 8.96
- PDR5: biochemical pActivity 4.66
- HTR2B (5-hydroxytryptamine receptor 2B): biochemical pActivity 7.64
- SCN11A (sodium voltage-gated channel alpha subunit 11): biochemical pActivity 5.44
- SCN2A (sodium voltage-gated channel alpha subunit 2): biochemical pActivity 5.44
- GRIN2A (glutamate ionotropic receptor NMDA type subunit 2A): biochemical pActivity 4.85
- SCN1A (sodium voltage-gated channel alpha subunit 1): biochemical pActivity 5.44
- DRD2 (dopamine receptor D2): binding agent; biochemical pActivity 6.14; cellular pActivity 6.14
- KCNH1 (potassium voltage-gated channel subfamily H member 1): blocker, inhibitor; biochemical pActivity 5.7
- CHRM4 (cholinergic receptor muscarinic 4): biochemical pActivity 6.88
- GRIN2B (glutamate ionotropic receptor NMDA type subunit 2B): biochemical pActivity 4.85
- SCN4A (sodium voltage-gated channel alpha subunit 4): biochemical pActivity 5.44
- KCNJ5 (potassium inwardly rectifying channel subfamily J member 5): antagonist; biochemical pActivity 4.5
- CACNA1D (calcium voltage-gated channel subunit alpha1 D): biochemical pActivity 5.08
- HTR3E (5-hydroxytryptamine receptor 3E): biochemical pActivity 8.96
- HTR4 (5-hydroxytryptamine receptor 4): biochemical pActivity 8.96
- ADRA2C (adrenoceptor alpha 2C): biochemical pActivity 5.95
- ADRA2B (adrenoceptor alpha 2B): biochemical pActivity 6.5
- MC3R (melanocortin 3 receptor): biochemical pActivity 4.73
- SLC6A3 (solute carrier family 6 member 3): inhibitor; biochemical pActivity 5.07; cellular pActivity 4.59
- KCND3 (potassium voltage-gated channel subfamily D member 3): inhibitor
